microRNA set: U6 snRNP (GO:0005688)
Species: Homo sapiens
Database: miEAA, GO Annotations indirect mature

microRNAs (187):
hsa-miR-3660 hsa-miR-16-5p hsa-miR-548x-5p hsa-miR-4756-5p hsa-miR-302d-3p hsa-miR-17-5p hsa-miR-372-5p hsa-miR-548g-5p hsa-miR-125a-5p hsa-miR-7151-3p hsa-miR-6849-3p hsa-miR-676-5p hsa-miR-876-3p hsa-miR-6720-5p hsa-miR-583 hsa-miR-1468-3p hsa-miR-155-5p hsa-miR-4646-5p hsa-miR-760 hsa-miR-532-5p hsa-miR-20a-5p hsa-miR-5587-3p hsa-miR-373-5p hsa-miR-8063 hsa-miR-6873-5p
hsa-miR-5586-5p hsa-miR-302a-3p hsa-miR-7110-5p hsa-miR-20b-5p hsa-miR-146b-3p hsa-miR-302c-3p hsa-miR-4762-3p hsa-miR-4725-3p hsa-miR-302e hsa-miR-342-5p hsa-miR-3922-3p hsa-miR-4472 hsa-miR-505-3p hsa-miR-6763-3p hsa-miR-6846-5p hsa-miR-138-2-3p hsa-let-7b-5p hsa-miR-654-3p hsa-miR-5581-5p hsa-miR-3190-5p hsa-miR-3158-3p hsa-miR-4433a-3p hsa-miR-889-3p hsa-miR-548c-3p hsa-miR-589-5p
hsa-miR-3190-3p hsa-miR-371a-5p hsa-miR-616-5p hsa-miR-5680 hsa-miR-6130 hsa-miR-7-5p hsa-miR-6842-5p hsa-miR-3176 hsa-miR-6756-5p hsa-miR-4438 hsa-miR-6883-5p hsa-miR-6833-3p hsa-miR-149-3p hsa-miR-6737-5p hsa-miR-6882-3p hsa-miR-6798-5p hsa-miR-6133 hsa-miR-4319 hsa-miR-4271 hsa-miR-488-3p hsa-miR-4697-5p hsa-miR-520b-3p hsa-miR-92a-3p hsa-miR-7702 hsa-miR-520c-3p
hsa-miR-4768-5p hsa-miR-26b-5p hsa-miR-520g-3p hsa-miR-6512-3p hsa-miR-6803-5p hsa-miR-4728-5p hsa-miR-4664-5p hsa-miR-372-3p hsa-miR-1321 hsa-miR-6835-5p hsa-miR-4324 hsa-miR-373-3p hsa-miR-4647 hsa-miR-6807-5p hsa-miR-129-5p hsa-miR-657 hsa-miR-18a-3p hsa-miR-5582-3p hsa-miR-6809-3p hsa-miR-371b-5p hsa-miR-520h hsa-miR-106b-5p hsa-miR-125b-5p hsa-miR-6747-5p hsa-miR-944
hsa-miR-6812-5p hsa-miR-4675 hsa-miR-4721 hsa-miR-4297 hsa-miR-4256 hsa-miR-146b-5p hsa-miR-3665 hsa-miR-608 hsa-miR-486-3p hsa-miR-6077 hsa-miR-3192-3p hsa-miR-6719-3p hsa-miR-4488 hsa-miR-3129-5p hsa-miR-520e-3p hsa-miR-6780b-5p hsa-miR-146a-5p hsa-miR-874-3p hsa-miR-4768-3p hsa-miR-6127 hsa-miR-6751-5p hsa-miR-520d-3p hsa-miR-6848-5p hsa-miR-106a-5p hsa-miR-6782-5p
hsa-miR-4707-5p hsa-miR-423-3p hsa-miR-7159-5p hsa-miR-4426 hsa-miR-6730-3p hsa-miR-4251 hsa-miR-6766-5p hsa-miR-6828-5p hsa-miR-4510 hsa-miR-4433b-3p hsa-miR-4698 hsa-miR-6815-3p hsa-miR-323a-5p hsa-miR-6785-5p hsa-miR-4786-3p hsa-miR-6129 hsa-miR-1231 hsa-miR-199a-3p hsa-miR-8083 hsa-miR-6890-5p hsa-miR-92a-2-5p hsa-miR-128-3p hsa-miR-142-3p hsa-miR-93-5p hsa-miR-548aw
hsa-miR-548aj-5p hsa-miR-578 hsa-miR-302b-3p hsa-miR-675-3p hsa-miR-6819-5p hsa-miR-519d-3p hsa-miR-3136-3p hsa-miR-526b-3p hsa-miR-4741 hsa-miR-671-5p hsa-miR-7153-5p hsa-miR-3613-3p hsa-miR-7155-3p hsa-miR-4739 hsa-miR-512-3p hsa-miR-769-5p hsa-miR-4731-5p hsa-miR-548f-5p hsa-miR-520a-3p hsa-miR-2115-3p hsa-miR-4447 hsa-miR-1237-5p hsa-miR-199b-3p hsa-miR-4526 hsa-miR-6504-3p
hsa-miR-7976 hsa-miR-6783-5p hsa-miR-4662b hsa-miR-3173-5p hsa-miR-6752-5p hsa-miR-185-3p hsa-miR-196a-5p hsa-miR-421 hsa-miR-6799-3p hsa-miR-5692a hsa-miR-6079 hsa-miR-4651
